Hereditary sensory neuropathy-deafness-dementia syndrome
Homo sapiens, Orphanet rare diseases and associated genes

A rare genetic neurological disorder characterized by sensorineural hearing loss, sensory neuropathy, behavioral abnormalities, and dementia. Occurrence of seizures has also been reported. Age of onset is between adolescence and adulthood. The disease is progressive, with fatal outcome typically in the fifth to sixth decade.

Identifier: ORPHA:456318
Parent terms: is a Rare syndromic genetic deafness; is a Autosomal dominant hereditary sensory and autonomic neuropathy; is a Genetic neurodegenerative disease with dementia; is a Neurodegenerative disease with dementia

Associated genes (1):
- DNMT1 (DNA methyltransferase 1): disease-causing germline mutation(s), PMID:21532572 PMID:23365052
